TEAD3 (TEA domain transcription factor 3)
Homo sapiens, ChEA3 tissue library, muscle

Content: genes co-expressed with the factor in samples of this tissue

Co-expressed genes (300):
DVL3, PACS1, LDB1, FLOT2, PHC1, RHOT2, MYL9, SSBP3, SYNGAP1, RNF44, KLHDC8B, CPSF1, DDR1, ZNF512B, ARHGEF17, STRN4, SOX12, MGAT3, GORASP1, ARHGAP1, ERBB2, GATA4, PSKH1, WDR6, PAK4,
MACROH2A2, SIX5, KCNH2, PBX2, JUP, BCAR1, SAMD10, ISYNA1, GABBR1, RAI1, SPPL3, RTL5, TNRC18, SREBF2, SHC2, APBB1, SRF, NISCH, NLGN3, PTH1R, COQ8B, NINL, RBPMS, NME4, TMEM185A,
ZNF219, COL18A1, RBPMS2, GCK, ATXN7L3, CIB2, ADGRL1, HAPLN4, PGAP6, ARMCX6, SRC, AJM1, NAA40, CACFD1, ARID1A, SYN1, BRSK1, SEPTIN5, AGRN, DIPK1B, ITM2C, TEAD2, BCL9, NECTIN2, PLD3,
CADM4, SLC25A6, TMEM127, VANGL2, LLGL2, ZMYM3, TM6SF2, TGFB1I1, PNKD, LIMS2, SMO, RING1, ILK, FZD2, IGSF3, ZBTB12, WIZ, ADCY6, LAMA5, MEGF8, TSPAN9, FHIP2B, TMEM141, ADGRB2, SPINDOC,
RAB11B, SPPL2B, PITPNM1, ATN1, PLEKHG2, DCHS1, SMIM1, PYGO2, EMILIN2, MATCAP1, EPOR, MLLT1, TLE6, CYTH2, SALL2, PRXL2B, ZNF384, TSC22D4, PRKCZ, KRABD3, MAGEF1, EZR, NRSN2, PRDM11, SDC3,
PI4KAP2, MRTFA, SLC25A39, KIF26B, DAPK3, PNMA3, DPYSL4, TMEM125, JPH3, TMC6, RASL11B, USP11, OGDHL, PFKP, TMEM259, DTX3, CERS4, SLC25A29, RALY, EFNA1, EFNB3, B3GNT8, MMP15, FGD1, SLC22A17,
DMWD, PPP6R1, EPHB3, APOE, F7, ROR2, CRIP2, TMEM129, RHOD, BCAM, MEX3A, PTOV1, ZMIZ2, RTL8B, CGNL1, HNRNPA0, CELSR1, PRKAR1B, MYBPC3, GNAS, RUSF1, ZNF48, ZC4H2, BSG, SUPT5H,
ZMIZ1, FOXP4, LRFN1, RTL8C, ZCCHC3, CIMAP3, ELFN1, CDC42BPG, MEIS3P2, CENPVL1, RP11-141O19.1, ZNF444, MASP1, BCL9L, ZNF362, CSK, SIPA1L2, MYL7, LPAR2, TPRN, ERF, PATZ1, TUBG2, AKIRIN1, WFS1,
MIGA2, ZNF513, LLGL1, RP4-669L17.8, CLDN6, SMG5, LYPLA2, SLC26A11, TLNRD1, HAND2, EXOC7, PHF13, SHROOM2, BAK1, PCGF2, TAF6, HEPH, PHF24, MLF2, CDIP1, PAQR6, SPSB4, VASH1, MIDN, TMEM51,
ZNF467, TSPYL4, CBX4, HACL2, MED22, ATP11A, TMEM198, RARA, ACP2, FXYD6, AL034550.1, MMP23B, ZFPM1, ARHGAP23, PTDSS2, LRATD2, EID2, PPP1R26, MGAT5, PPP2R1A, LGI2, ATG4B, DGCR2, PPP1R13B, TANC1,
RANBP3, PCDHA12, NXPH2, FAM131C, CACNA2D2, GAL3ST3, PRRC2B, OPRL1, NRTN, SDK2, SMIM10L2B, LRRC4B, MAPK8IP3, TPM1, RP11-216L13.17, DHRS13, TELO2, PIGQ, FAM171A1, TTYH3, CCNJL, AGPAT1, CSNK1D, CCDC183, PCSK4,
TAF1C, WLS, PITPNA, ATP1A1, DMRTC1B, SYNGR1, SAMD1, PTMS, PPP1R12C, CMTM3, CDH2, MYRF, MACROH2A1, TMEM178A, DOT1L, PGAP3, MTUS2, PLEKHG4B, IRF2BPL, SCAF1, DLG3, GPR143, MTA1, SACK1H, GRID1
